GO0030288 outer membrane bounded periplasmic space
Homo sapiens, miEAA, miRWalk GO mature

microRNAs (2):
- hsa-miR-125b-5p
- hsa-miR-335-5p
